P-Hydroxybenzoylhydrazide
Homo sapiens, Probes & Drugs

Targets (9):
- CHRM1 (cholinergic receptor muscarinic 1): biochemical pActivity 4.5
- HIF1A (hypoxia inducible factor 1 subunit alpha): biochemical pActivity 4.6
- CYP3A4 (cytochrome P450 family 3 subfamily A member 4): biochemical pActivity 5.3
- NFO: biochemical pActivity 5.5
- BLM (BLM RecQ like helicase): biochemical pActivity 9.0
- MPO (myeloperoxidase): biochemical pActivity 5.7
- GFER (growth factor, augmenter of liver regeneration): biochemical pActivity 5.37
- KDM5A (lysine demethylase 5A): biochemical pActivity 4.89
- PMP22 (peripheral myelin protein 22): biochemical pActivity 6.42
